# Hydrogen Peroxide

Organism: Homo sapiens
Source: Harmonizome dataset CTD Gene-Chemical Interactions
Set type: chemical
Association: gene-chemical associations by manual literature curation
Measurement: association by literature curation

An inorganic peroxide that has formula H2O2. (Chemical Entities of Biological Interest Ontology, CHEBI_16240)

Genes (809):
FADS3, TCP1, KEAP1, RELA, OPTN, CAMK4, TPP2, TMEM106B, PSMB1, TMEM87B, XIAP, N4BP2L2, SECISBP2, CAT, ENDOG, ST3GAL3, PTPN1, HP, CCT4, CYP3A4, ATP5F1A, ACAA1, PROP1, CASP2, GPATCH8,
WDR1, ACOT7, CTCF, ZXDC, MFN1, IKBKB, ALK, FYN, H2AC18, WTAP, SAXO6, FKBP4, VPS35L, ADAM9, MAPK1IP1L, GUCY1A1, FOXO3, HSF1, FNBP4, ERLIN1, MGST2, NFKBIB, SNCB, GPX4, NCK2,
ZBTB25, COQ4, GJA1, SQSTM1, CDH5, MTIF3, CEPT1, CDK13, IFT88, PON2, CYCS, FASLG, SHC1, OTP, AOC3, GABARAPL1, KCNH2, ALG9, CLU, CMSS1, PRKACA, TRAP1, DNAJA1, HNRNPC, CTF1,
SERPINH1, RACK1, NPPA, SMAD2, VSX1, NDRG2, CCDC93, DHX8, MT3, SCARB1, AKR1C2, RPS12, AHCTF1, BECN1, SH3RF1, ESD, RIPK3, GCLC, LDHB, KCNC3, AGER, MYL12B, GSN, EXOSC4, HMOX1,
PDGFB, GSTZ1, NDUFB8, APP, TMEM80, HSPB1, FUBP1, METTL15, VPS26A, FN1, PRKCD, FBXO8, SP1, FGF7, PARG, LTB, HEMK1, OCLN, HNRNPH1, IL12A, NFKB1, EGLN3, MPO, PIK3C3, FSCN1,
ATIC, PTGS1, ALB, TTC3, TRPC5, JAK1, ERCC5, PPARG, CAMK1, LIMK1, ICAM4, CYBA, ATF1, HSPD1, MAP2K2, PHB1, SCRN1, NFATC3, PLA2G5, DIO2, CDH1, LPO, CASP9, JUN, MAP2,
FIBP, MAP1LC3B, PTK2B, SIRT2, DIO3, PDGFRA, APEX1, SRC, ARNT, AKR1C3, CASP3, SMIM7, C2CD5, LMNA, LRRK2, AKR7A2, EIF2S1, MT2A, DIABLO, ZFPL1, DOLK, MUC5AC, NDUFB2, POLR1B, MSH2,
INA, CPOX, SLC2A2, TXN2, RHNO1, FHL3, TMC5, CALR, CD86, GRM6, PITPNA, SLC1A2, AXL, RBL1, MAPK10, ACAT2, BAX, FOXF2, LRRC23, POU1F1, SMAD3, RECK, MAPK7, REL, PLEKHA1,
STAT1, HTN3, PRDX6, FLOT2, CAND1, ATP7A, B4GALT7, SNAP23, CREB1, STK24, CANX, FXN, STAT5B, HMGB1, TGFB1, ADIPOQ, STAR, SLC12A8, CDKN2A, HSPA1A, CYP2E1, PRKCG, NGF, HNRNPA2B1, PSMC5,
STAM2, HPRT1, IFNG, GAS6, SEPTIN2, FNTB, H2AX, ANKRD13C, SIRT4, FAM222B, HRAS, MDH1, HMOX2, KIN, FGG, RFK, GADD45A, PRKCA, PDSS2, TP53, LHB, GMFB, CASP6, ACTB, SLC25A11,
TNFAIP8, VCL, PDIA6, MED16, LRPAP1, ALDH7A1, GHR, TJP1, CAV1, HSD17B14, PTEN, CHAT, XYLB, ARMC8, P2RY13, SLC12A9, TPT1, PRLR, BCL2L1, CALU, COQ7, ANXA5, ATXN1, STAT3, MB,
ATPAF2, PRKN, NAT1, TRIM4, RAN, CAPN2, IDUA, TERT, NAPEPLD, FAM171B, SNAP25, CDKN2D, MAPKAPK2, GAD1, ADAMTSL3, MYD88, ATP2A2, OCIAD1, TSHB, WDR20, ITFG1, EPO, BTG3, DNAJB1, PON1,
RMND5A, YJU2B, PRKCZ, SUZ12P1, CLPB, PINK1, GNB2, SNCA, NDUFA13, EIF4E, EMC3, HSP90B1, PIGC, NOS1, CCL2, P2RX2, SREBF2, TRPC6, FOXO1, GCLM, ZNF26, SLC75A1, ATP5F1B, PCP4L1, CASP7,
S100B, PARP1, AFF4, CCDC82, MTF1, AIFM1, CP, COX4I1, CCNB1, SP3, EGFR, VNN3P, CNTF, ACTR3, PRKCQ, AIFM2, EPG5, POLR3K, FAS, G6PD, VCP, CCN2, YIPF4, IKBIP, FKBP1A,
IDO1, NME2, AP1B1, TUBA4A, HDAC2, SELE, MKNK1, DDIT3, PLD1, CWC15, PRKAA1, YES1, GABRR2, CASP10, TPM3, AQP8, ACTG2, CTNNB1, TNF, DSTN, ACTC1, NQO2, PLCG1, SLC2A1, TMED4,
MMP2, RHOT2, PPP4R3B, TBXAS1, ICE2, SEPTIN11, CYGB, FOLR1, VPS33A, MAP2K1, CXCL8, COX5B, NMNAT3, MDM2, IDH2, ERF, ATG7, GDI1, GSTA4, PGK1, IL10, BCL2, TXN, SFTPB, CALM1,
BCL10, FAM194C, UFM1, ZNF24, TRMT61A, STX1A, AZI2, ACOX1, FGF2, ABL1, TPH1, HELQ, ANXA1, UVRAG, STK35, XAF1, TARS2, GGPS1, PARK7, MYO19, KIF3A, ATM, CRELD1, IGF2, HIF3A,
PTPN6, NEIL1, COPS4, GAPDH, PHGDH, NFKBIA, MAP1LC3A, PSMC4, CNN1, LHFPL6, POLR2F, PKM, GSR, APEH, VHL, ATP7B, TFAM, CFLAR, CYP2D6, HTRA2, GSTT1, CENPU, CCT5, IL1R1, TRAF2,
HSPA5, SNAI1, IGF1R, AGT, HDAC1, NFE2L2, DNMT3B, ERP29, PAN3, OGDH, CYP1A1, DLG1, GLS, CTSB, SLMAP, CFL1, BABAM2, MED13L, EDN1, GPX2, GPX5, ZBTB18, CTH, ARL6IP5, PTK2,
PDGFA, EPS8L1, CTNND1, CYP1A2, CCT2, HMBS, PPP1CA, PRKCB, S100A1, CYP4A11, MYL12A, NUP50, OLR1, ATG12, MAPK3, NCF1, TXNRD1, DES, SDHB, ENO1, ITGAM, ANXA4, RENBP, SNAI2, SERPINE1,
CYP2C9, RLN2, FGFR1, GUCY2F, ZNF510, ACACA, CCL5, UBR3, IL4, CCSER2, CASP8, XBP1, GSTA5, ODC1, MTO1, ZNF542P, DCBLD1, IL18, ICAM1, IL13, PAK1, TPM1, RBM8A, MAPK14, CSNK1E,
SLC7A11, ACTA2, TRPM7, PSMC2, GCH1, PICALM, TNFSF11, JAK2, BCL7C, NOL3, ZNF354A, SRSF3, NOS2, POR, ZFAND3, CCDC30, INIP, IDH1, MEF2C, NFATC1, HSP90AA1, GSK3B, HSPA8, FIP1L1, DPP3,
SNX13, TH, TIMP1, RC3H1, CASP12, H3-4, KLHL7, MAPK9, PRKCE, FITM2, ARID2, TMEM243, HOXB13, MTG2, NAT2, PDGFRB, NQO1, ERGIC1, WHAMMP3, SOD1, GUCY1B1, RAF1, ESR1, ENTPD5, DUSP19,
RNASET2, TAS2R14, ANKRD13C-DT, SORD, CD33, SMAD5, LAMC1, VCAM1, ERLIN2, WWOX, TUBD1, FTL, PGLS, MUS81, AHR, RPS6KA5, IL12B, RFTN1, ANXA3, DAB2, GRK3, PTGS2, NOS3, DLD, PIAS1,
LYPLAL1, GSTP1, CHEK2, PDIA3, MAPK8, LSM8, VNN1, IL1B, GRIN2A, SELENOW, DOCK4, RASA3, IGF1, PDE4D, GFER, CRTC3, MYL2, ANXA2, IFT57, SUPV3L1, GDF15, CAVIN1, SMC1A, MTOR, VDAC1,
ELP6, LAP3, EIF4EBP1, NUDT9, NBEAL1, ABHD11, ZBTB45, NLK, IDH3A, UBFD1, NTAQ1, MMP1, FOS, INS, BDNF, EZR, TPM2, H3C6, TOP2A, ITM2B, DNMT1, B3GALNT2, RAB21, SLC25A24, ALDH3B1,
MRPS7, PEX7, APOE, TRMT10A, CEP63, CYP2S1, GLRX3, SGK1, PRPH, COQ10A, CASP1, PPIA, TREX1, MPHOSPH6, NSD3, SMPD3, CHUK, CDC7, H3-3A, ABRA, CD59, RB1, PRPF38B, NRG1, TRIM28,
VIM, PPARA, HNRNPH3, CDKN1C, ACO1, GOT1, SYK, RELB, CCL20, CCND2, PLS3, TGFB2, CDC25B, EEF2, ILK, TRPM2, RBL2, PGAM1, KCNMB4, PRKRA, LGALS1, AKT1, PLD2, TUBA1B, SH2D2A,
CDKN1A, CTSD, AURKB, NUTF2, SOD3, GNB1, ACE, CYBB, TNFRSF1B, KIF1B, PIAS2, YWHAE, BIN1, SPTAN1, TTN, H4C16, LTAP1, UBTF, NLRP3, BBOX1, AKR1C1, FGF1, BAG5, YARS1, UCP2,
ACO2, IER2, STIP1, S100G, MAP2K4, ARSB, SLC25A22, NOX4, HNRNPK, ALOX5, SOD2, SLC25A20, SHPRH, DNAJC4, FCHSD2, MAP1A, SP4, PRNP, SLC9A1, SLC16A7, PRIM2, CPM, GSTM1, DDI2, IL6,
GRN, DNAJC15, KDM4B, NNT, POLR3H, CNN3, KRT10, ZNF700, FDXR, SCO2, ICA1L, MMAB, DMD, MAP3K5, PPARGC1A, SLC11A2, ARHGAP29, GJB1, TCF3, PITPNB, EXOSC3, PYCR2, MAPK1, HIF1A, PRDX2,
TRAF6, ZCCHC10, PRDX1, RPS6KB1, PRDX3, GPX1, BRCA1, TEFM, EPAS1, HSPA1B, RCC1L, EEF1G, SLC5A7, TNFRSF1A, CDK2, ECI2, DACT3, FCGR3B, NME1, VEGFA, ATRX, STAT6, TMEM260, BBC3, SLC3A2,
SIRT1, P2RY6, MMP9, NRXN1, IFT122, HINT1, ARF1, P2RY1, RCAN1

Link: http://ctdbase.org/detail.go?type=chem&acc=D006861
